microRNA set: ADCY1
Species: Homo sapiens
Database: miEAA, NPInter mature

microRNAs (24):
hsa-miR-3143, hsa-miR-183-3p, hsa-miR-23c, hsa-miR-1197, hsa-miR-181c-3p, hsa-miR-130a-3p, hsa-miR-181a-3p, hsa-miR-331-3p, hsa-miR-301a-3p, hsa-miR-455-3p, hsa-miR-3129-5p, hsa-miR-199b-3p, hsa-miR-302c-3p, hsa-miR-4262, hsa-miR-493-3p, hsa-miR-199a-3p, hsa-miR-23a-3p, hsa-miR-543, hsa-miR-936, hsa-miR-181d-5p, hsa-miR-3180-3p, hsa-miR-23b-3p, hsa-miR-181b-5p, hsa-miR-130b-3p
